peptide antigen binding
Homo sapiens, Gene Ontology annotations

Binding to an antigen peptide.

Identifier: GO:0042605
Parent terms: is a antigen binding; is a peptide binding
Aspect: molecular function
Evidence codes: IBA biological aspect of ancestor; IDA direct assay; IEA electronic annotation; IKR key residues; IMP mutant phenotype; IPI physical interaction; ISS sequence or structural similarity; NAS non-traceable author statement; TAS traceable author statement

Genes annotated directly (32):
- TRGV3 (T cell receptor gamma variable 3): enables, NAS PMID:3458221
- HLA-A (major histocompatibility complex, class I, A): enables, IDA PMID:10435578; IDA PMID:1402688; IDA PMID:17189421; IDA PMID:20364150; 12 more
- HLA-B (major histocompatibility complex, class I, B): enables, IDA PMID:22031944; IDA PMID:23646949; IBA
- HLA-DRB3 (major histocompatibility complex, class II, DR beta 3): enables, IDA PMID:17583734; IDA PMID:18697946; IBA; ISS PMID:20356827
- SLC7A9 (solute carrier family 7 member 9): enables, ISS
- HLA-DPA1 (major histocompatibility complex, class II, DP alpha 1): enables, IDA PMID:20356827; IBA
- HLA-DQB1 (major histocompatibility complex, class II, DQ beta 1): enables, IBA; ISS PMID:20356827
- SLC7A5 (solute carrier family 7 member 5): enables, ISS
- CD209 (CD209 molecule): enables, NAS PMID:11337487
- TRAV19 (T cell receptor alpha variable 19): enables, NAS PMID:6440030
- TRBV7-9 (T cell receptor beta variable 7-9): enables, NAS PMID:2426193
- HLA-E (major histocompatibility complex, class I, E): enables, IDA PMID:10799855; IMP PMID:12411439; IDA PMID:16474394; IDA PMID:18083576; 9 more
- HLA-DQA1 (major histocompatibility complex, class II, DQ alpha 1): enables, IBA; ISS PMID:20356827
- DHCR24 (24-dehydrocholesterol reductase): enables, IPI with TP53 PMID:15577914
- TRBV12-3 (T cell receptor beta variable 12-3): enables, NAS PMID:6336315
- TRBV28 (T cell receptor beta variable 28): enables, IEA
- MAML1 (mastermind like transcriptional coactivator 1): enables, IPI with TP53 PMID:17317671
- TAPBP (TAP binding protein): enables, TAS PMID:12788224; IEA
- TAP1 (transporter 1, ATP binding cassette subfamily B member): enables, NAS PMID:11133832; IDA PMID:7500034
- CLEC4M (C-type lectin domain family 4 member M): enables, NAS PMID:11337487
- TRGV9 (T cell receptor gamma variable 9): enables, NAS PMID:2969332
- HLA-DRA (major histocompatibility complex, class II, DR alpha): enables, IDA PMID:1448172; IDA PMID:17583734; IDA PMID:18697946; IDA PMID:21502329; 4 more
- HLA-F (major histocompatibility complex, class I, F): enables, IDA PMID:23851683; IDA PMID:28636952; IBA
- TRAV8-4 (T cell receptor alpha variable 8-4): enables, NAS PMID:3873654
- HLA-DRB1 (major histocompatibility complex, class II, DR beta 1): enables, IDA PMID:1448172; IDA PMID:20543955; IDA PMID:21502329; IDA PMID:22733780; 3 more
- TAP2 (transporter 2, ATP binding cassette subfamily B member): enables, IDA PMID:7500034
- HLA-DRB5 (major histocompatibility complex, class II, DR beta 5): enables, IBA; ISS PMID:20356827
- TRAV29DV5 (T cell receptor alpha variable 29/delta variable 5): enables, NAS PMID:2426193; IBA
- HLA-DPB1 (major histocompatibility complex, class II, DP beta 1): enables, IDA PMID:20356827; IBA
- HLA-G (major histocompatibility complex, class I, G): enables, IDA PMID:20122941; IDA PMID:7584149; IDA PMID:8805247; IBA
- SLC7A8 (solute carrier family 7 member 8): enables, ISS
- HLA-C (major histocompatibility complex, class I, C): enables, IDA PMID:22031944; IBA

Genes annotated directly: enables, IBA (13):
- B2M (beta-2-microglobulin)
- HLA-DMA (major histocompatibility complex, class II, DM alpha)
- HLA-DMB (major histocompatibility complex, class II, DM beta)
- HLA-DOA (major histocompatibility complex, class II, DO alpha)
- HLA-DOB (major histocompatibility complex, class II, DO beta)
- HLA-DQA2 (major histocompatibility complex, class II, DQ alpha 2)
- HLA-DQB2 (major histocompatibility complex, class II, DQ beta 2)
- HLA-DRB4 (major histocompatibility complex, class II, DR beta 4)
- HLA-H (major histocompatibility complex, class I, H (pseudogene))
- TRAV12-1 (T cell receptor alpha variable 12-1)
- TRAV12-2 (T cell receptor alpha variable 12-2)
- TRAV12-3 (T cell receptor alpha variable 12-3)
- TRAV23DV6 (T cell receptor alpha variable 23/delta variable 6)

Shown not to apply (2):
- HFE (homeostatic iron regulator): enables, IKR PMID:8696333; IDA PMID:9546397
- FCGRT (Fc gamma receptor and transporter): enables, ISS

Complexes and other annotated entities (1):
- Tapasin-ERp57 complex: enables, IPI PMID:17603487
